# negative regulation of cell cycle G2/M phase transition

Organism: Mus musculus
Source: Gene Ontology annotations
Aspect: biological process
Evidence codes: IEA electronic annotation; ISO sequence orthology; ISS sequence or structural similarity

Any signaling pathway that decreases or inhibits the activity of a cell cycle cyclin-dependent protein kinase to modulate the switch from G2 phase to M phase of the cell cycle.

Genes annotated directly (2):
- Macroh2a1 (macroH2A.1 histone): involved in, IEA; ISO
- Atf5 (activating transcription factor 5): involved in, ISS; ISO

Further genes annotated to more specific terms (73):
- Nae1 (NEDD8 activating enzyme E1 subunit 1)
- Ccng1 (cyclin G1)
- Dtl (denticleless E3 ubiquitin protein ligase)
- Inip (INTS3 and NABP interacting protein)
- Abraxas1 (BRCA1 A complex subunit)
- Clspn (claspin)
- Syf2 (SYF2 homolog, RNA splicing factor (S. cerevisiae))
- Nabp2 (nucleic acid binding protein 2)
- Ier3 (immediate early response 3)
- Mbtps1 (membrane-bound transcription factor peptidase, site 1)
- Taok3 (TAO kinase 3)
- Brcc3 (BRCA1/BRCA2-containing complex, subunit 3)
- Rad50 (RAD50 double strand break repair protein)
- Pabir1 (PP2A A alpha (PPP2R1A) and B55A (PPP2R2A) interacting phosphatase regulator 1)
- Hus1b (HUS1 checkpoint clamp component B)
- Babam2 (BRISC and BRCA1 A complex member 2)
- Rint1 (RAD50 interactor 1)
- Cdc14b (CDC14 cell division cycle 14B)
- Brsk1 (BR serine/threonine kinase 1)
- Nop53 (NOP53 ribosome biogenesis factor)
- Foxn3 (forkhead box N3)
- Stk35 (serine/threonine kinase 35)
- Blm (Bloom syndrome, RecQ like helicase)
- Cdkn1a (cyclin dependent kinase inhibitor 1A)
- Nbn (nibrin)
- Nabp1 (nucleic acid binding protein 1)
- Foxo4 (forkhead box O4)
- Pdik1l (PDLIM1 interacting kinase 1 like)
- Babam1 (BRISC and BRCA1 A complex member 1)
- Topbp1 (topoisomerase (DNA) II binding protein 1)
- Trim39 (tripartite motif-containing 39)
- Bard1 (BRCA1 associated RING domain 1)
- D7Ertd443e (DNA segment, Chr 7, ERATO Doi 443, expressed)
- Atr (ataxia telangiectasia and Rad3 related)
- Miip (migration and invasion inhibitory protein)
- Ticrr (TOPBP1-interacting checkpoint and replication regulator)
- Chmp4c (charged multivesicular body protein 4C)
- Cdk5rap3 (CDK5 regulatory subunit associated protein 3)
- Zfp830 (zinc finger protein 830)
- Gtpbp4 (GTP binding protein 4)
- Donson (downstream neighbor of SON)
- Mbtps2 (membrane-bound transcription factor peptidase, site 2)
- Brcc3dc (BRCA1/BRCA2-containing complex, subunit 3, domain containing)
- Vps4a (vacuolar protein sorting 4A)
- Pinx1 (PIN2/TERF1 interacting, telomerase inhibitor 1)
- Gpr132 (G protein-coupled receptor 132)
- Atm (ataxia telangiectasia mutated)
- Brca1 (breast cancer 1, early onset)
- Chek1 (checkpoint kinase 1)
- Mre11a (MRE11A homolog A, double strand break repair nuclease)
- Mrnip (MRN complex interacting protein)
- Mbd4 (methyl-CpG binding domain protein 4)
- Cdk1 (cyclin dependent kinase 1)
- Aven (apoptosis, caspase activation inhibitor)
- Hus1 (HUS1 checkpoint clamp component)
- Creb3l1 (cAMP responsive element binding protein 3-like 1)
- Chfr (checkpoint with forkhead and ring finger domains)
- Uimc1 (ubiquitin interaction motif containing 1)
- Wee1 (WEE 1 homolog 1 (S. pombe))
- Ints3 (integrator complex subunit 3)
- Etaa1 (Ewing tumor-associated antigen 1)
- Fzr1 (fizzy and cell division cycle 20 related 1)
- Pkmyt1 (protein kinase, membrane associated tyrosine/threonine 1)
- Zfyve19 (zinc finger, FYVE domain containing 19)
- Aurkb (aurora kinase B)
- Rad17 (RAD17 checkpoint clamp loader component)
- Rbbp8 (retinoblastoma binding protein 8, endonuclease)
- Taok1 (TAO kinase 1)
- Hexim2 (hexamethylene bis-acetamide inducible 2)
- Fhl1 (four and a half LIM domains 1)
- Rad21 (RAD21 cohesin complex component)
- Plk1 (polo like kinase 1)
- Taok2 (TAO kinase 2)

Identifier: GO:1902750
Synonyms: down regulation of cell cycle G2/M phase transition; down-regulation of cell cycle G2/M phase transition; downregulation of cell cycle G2/M phase transition
Parent terms: is a negative regulation of cell cycle phase transition; is a regulation of cell cycle G2/M phase transition
Regulates: negatively regulates cell cycle G2/M phase transition
Child terms with annotated genes: negative regulation of G2/M transition of mitotic cell cycle (73); negative regulation of G2/MI transition of meiotic cell cycle (3)
